Organism: Homo sapiens
Source: Harmonizome dataset Sanger Dependency Map Cancer Cell Line Proteomics
Set type: cell line
Association: gene-cell line associations by differential expression of genes across cell lines
Measurement: protein expression by mass spectrometry

Higher abundance (98):
- ABCB10 (ATP binding cassette subfamily B member 10)
- ACADSB (acyl-CoA dehydrogenase short/branched chain)
- ADAR (adenosine deaminase RNA specific)
- AFF2 (ALF transcription elongation factor 2)
- ALDH7A1 (aldehyde dehydrogenase 7 family member A1)
- AP4S1 (adaptor related protein complex 4 subunit sigma 1)
- APOL2 (apolipoprotein L2)
- ATP2B4 (ATPase plasma membrane Ca2+ transporting 4)
- BPGM (bisphosphoglycerate mutase)
- CCDC73 (coiled-coil domain containing 73)
- CD274 (CD274 molecule)
- CD70 (CD70 molecule)
- CDC16 (cell division cycle 16)
- CDC37L1 (cell division cycle 37 like 1, HSP90 cochaperone)
- CLP1 (cleavage factor polyribonucleotide kinase subunit 1)
- COL3A1 (collagen type III alpha 1 chain)
- CRYZ (crystallin zeta)
- DCAF8 (DDB1 and CUL4 associated factor 8)
- DHX57 (DExH-box helicase 57)
- DRD2 (dopamine receptor D2)
- EIF2D (eukaryotic translation initiation factor 2D)
- ELAC2 (elaC ribonuclease Z 2)
- EPS15 (epidermal growth factor receptor pathway substrate 15)
- ERI1 (exoribonuclease 1)
- FLAD1 (flavin adenine dinucleotide synthetase 1)
- FNBP4 (formin binding protein 4)
- FRRS1 (ferric chelate reductase 1)
- GINS3 (GINS complex subunit 3)
- GLDC (glycine decarboxylase)
- GRHPR (glyoxylate and hydroxypyruvate reductase)
- HACL1 (2-hydroxyacyl-CoA lyase 1)
- HADH (hydroxyacyl-CoA dehydrogenase)
- HMGN5 (high mobility group nucleosome binding domain 5)
- HSPA14 (heat shock protein family A (Hsp70) member 14)
- IL13RA1 (interleukin 13 receptor subunit alpha 1)
- INTS5 (integrator complex subunit 5)
- ISOC1 (isochorismatase domain containing 1)
- ITPK1 (inositol-tetrakisphosphate 1-kinase)
- JUNB (JunB proto-oncogene, AP-1 transcription factor subunit)
- KATNAL2 (katanin catalytic subunit A1 like 2)
- LOC105371474
- LRRC40 (leucine rich repeat containing 40)
- MBD2 (methyl-CpG binding domain protein 2)
- ME2 (malic enzyme 2)
- METAP1 (methionyl aminopeptidase 1)
- MINK1 (misshapen like kinase 1)
- NDRG2 (NDRG family member 2)
- NEK9 (NIMA related kinase 9)
- NFXL1 (nuclear transcription factor, X-box binding like 1)
- NKIRAS1 (NFKB inhibitor interacting Ras like 1)
- NLGN1 (neuroligin 1)
- NUDT9 (nudix hydrolase 9)
- NVL (nuclear VCP like)
- NXN (nucleoredoxin)
- ORC4 (origin recognition complex subunit 4)
- PATL1 (PAT1 homolog 1, processing body mRNA decay factor)
- PLAA (phospholipase A2 activating protein)
- PLGRKT (plasminogen receptor with a C-terminal lysine)
- PMM1 (phosphomannomutase 1)
- POGLUT1 (protein O-glucosyltransferase 1)
- PRCC (proline rich mitotic checkpoint control factor)
- PRDM15 (PR/SET domain 15)
- PYM1 (PYM1 exon junction complex associated factor)
- RAB29 (RAB29, member RAS oncogene family)
- RAB3GAP2 (RAB3 GTPase activating non-catalytic protein subunit 2)
- RAB8B (RAB8B, member RAS oncogene family)
- RABIF (RAB interacting factor)
- RAP1GDS1 (Rap1 GTPase-GDP dissociation stimulator 1)
- RBBP9 (RB binding protein 9, serine hydrolase)
- RBM17 (RNA binding motif protein 17)
- REEP5 (receptor accessory protein 5)
- RLIG1 (RNA 5'-phosphate and 3'-OH ligase 1)
- RNF213 (ring finger protein 213)
- SELENOS (selenoprotein S)
- SERPINB1 (serpin family B member 1)
- SERPINB9 (serpin family B member 9)
- SNRPE (small nuclear ribonucleoprotein polypeptide E)
- SNTB1 (syntrophin beta 1)
- SNX27 (sorting nexin 27)
- SRP19 (signal recognition particle 19)
- STAT1 (signal transducer and activator of transcription 1)
- STAT3 (signal transducer and activator of transcription 3)
- SUN5 (Sad1 and UNC84 domain containing 5)
- TMSB10 (thymosin beta 10)
- TRAFD1 (TRAF-type zinc finger domain containing 1)
- TXNL1 (thioredoxin like 1)
- UBAC1 (UBA domain containing 1)
- UBE2B (ubiquitin conjugating enzyme E2 B)
- UBE2L6 (ubiquitin conjugating enzyme E2 L6)
- USF2 (upstream transcription factor 2, c-fos interacting)
- VARS2 (valyl-tRNA synthetase 2, mitochondrial)
- VCP (valosin containing protein)
- VPS37C (VPS37C subunit of ESCRT-I)
- VRK1 (VRK serine/threonine kinase 1)
- XPNPEP3 (X-prolyl aminopeptidase 3)
- XRN1 (5'-3' exoribonuclease 1)
- YIPF1 (Yip1 domain family member 1)
- ZC3H11A (zinc finger CCCH-type containing 11A)

Lower abundance (99):
ABHD11, ACSS1, ACTN1, AFG2A, APPL2, ASF1B, ATAD3B, ATG2A, BRMS1, CDK9, CNOT7, COG7, COL21A1, COQ7, COX7C, CUX1, CYCS, DAD1, DDX19A, DLAT, DNAJB12, DNAJC11, DNAJC19, EIF2AK2, ENOPH1,
FABP5P11, FTSJ1, FXR1, GPD2, GRPEL1, HACD3, HERC1, HMG20A, HMGN1, HMGN2, HNRNPR, IDH2, KDM3B, KIF18A, KIF1C, KIF7, LEMD2, LGALS3BP, LRRC57, LSS, MAN2A1, MAVS, MCM3AP, MDN1, MED25,
MIEN1, MRPL3, MRPL49, MRPS15, MRPS25, MT-CO2, NUDT19, NUP155, ORC3, PEF1, PEX14, PGRMC2, PLA2G15, PLXNA1, PLXNB2, POLR3D, POM121C, PRRC2A, QDPR, RALY, RALYL, RBM7, RPF1, SAMM50, SDC1,
SIRAL1, SLC52A2, SLC9A1, SMARCAD1, SP100, SPINT1, SPTAN1, SPTLC1, SPTLC2, STRN, SYNM, SYTL1, TAF5, THBS1, THTPA, TOMM70, TRABD, UBE4A, UTRN, WDFY4, WDR54, ZC3HC1, ZDHHC5, ZNF24

Set: SUP-HD1
cell line derived from Hodgkin's Lymphoma Unknown (Cell Model Passports, SIDM00422)
Link: https://cellmodelpassports.sanger.ac.uk/passports/SIDM00422
